Organism: Caenorhabditis elegans
Source: WormEnrichr library GO Biological Process 2018
Set type: genes annotated to a Gene Ontology biological process

Genes (46):
- adt-2 (A disintegrin and metalloproteinase with thrombospondin motifs adt-2;Peptidase M12B domain-containing protein)
- bli-1 (Cuticle collagen bli-1)
- cle-1 (Collagen alpha-1(XVIII) chain;Endostatin domain-containing protein;Fibronectin type-III domain-containing protein)
- col-105 (Nematode cuticle collagen N-terminal domain-containing protein)
- col-115 (Col_cuticle_N domain-containing protein)
- col-120 (Nematode cuticle collagen N-terminal domain-containing protein)
- col-121 (Nematode cuticle collagen N-terminal domain-containing protein)
- col-123 (Nematode cuticle collagen N-terminal domain-containing protein)
- col-128 (Col_cuticle_N domain-containing protein)
- col-135 (COLlagen)
- col-14 (Cuticle collagen 14;Nematode cuticle collagen N-terminal domain-containing protein)
- col-153 (Nematode cuticle collagen N-terminal domain-containing protein)
- col-163 (Col_cuticle_N domain-containing protein)
- col-165 (Nematode cuticle collagen N-terminal domain-containing protein)
- col-178 (Nematode cuticle collagen N-terminal domain-containing protein)
- col-179 (Nematode cuticle collagen N-terminal domain-containing protein)
- col-20 (Nematode cuticle collagen N-terminal domain-containing protein)
- col-36 (Cuticle collagen 36)
- col-42 (Nematode cuticle collagen N-terminal domain-containing protein)
- col-48 (Nematode cuticle collagen N-terminal domain-containing protein)
- col-52 (Collagen triple helix repeat protein)
- col-53 (Col_cuticle_N domain-containing protein)
- col-71 (Cuticle collagen 71)
- col-73 (Nematode cuticle collagen N-terminal domain-containing protein)
- col-76 (Nematode cuticle collagen N-terminal domain-containing protein)
- col-78 (Col_cuticle_N domain-containing protein)
- col-83 (Nematode cuticle collagen N-terminal domain-containing protein)
- col-84 (Nematode cuticle collagen N-terminal domain-containing protein)
- col-87 (Collagen)
- col-96 (Nematode cuticle collagen N-terminal domain-containing protein)
- col-99 (Cuticle collagen 99;Putative cuticle collagen 99)
- cyn-9 (Peptidyl-prolyl cis-trans isomerase 9)
- dpy-10 (Cuticle collagen dpy-10)
- dpy-14 (Nematode cuticle collagen N-terminal domain-containing protein)
- dpy-2 (Cuticle collagen dpy-2)
- dpy-4 (Nematode cuticle collagen N-terminal domain-containing protein)
- dpy-7 (Cuticle collagen dpy-7)
- emb-9 (Collagen alpha-1(IV) chain)
- epi-1 (Laminin-like protein epi-1)
- fbl-1 (Fibulin-1)
- him-4 (EGF-like domain-containing protein;Ig-like domain-containing protein)
- let-2 (Collagen alpha-2(IV) chain)
- let-268 (Procollagen-lysine,2-oxoglutarate 5-dioxygenase)
- mec-5 (uncharacterized protein)
- pxn-2 (Peroxidasin homolog pxn-2)
- ten-1 (EGF-like domain-containing protein;Teneurin-1;Tox-GHH domain-containing protein)

Gene set: extracellular matrix organization (GO:0030198)
